Organism: Xenopus tropicalis
Source: Gene Ontology annotations
Aspect: cellular component
Evidence codes: IBA biological aspect of ancestor; ISS sequence or structural similarity

Genes annotated directly (2):
- aurka (aurora kinase A): part of, IBA
- cdca8 (cell division cycle associated 8): part of, IBA

Genes annotated directly: part of, ISS; IBA (5):
- incenp (inner centromere protein)
- birc5 (baculoviral IAP repeat containing 5)
- aurkb (aurora kinase B)
- birc5l (baculoviral IAP repeat-containing 5 like)
- cdca9 (cell division cycle associated 9)

GO term: chromosome passenger complex
A eukaryotically conserved protein complex that localizes to kinetochores in early mitosis, the spindle mid-zone in anaphase B and to the telophase midbody. It has been proposed that the passenger complex coordinates various events based on its location to different structures during the course of mitosis. Complex members include the BIR-domain-containing protein Survivin, Aurora kinase, INCENP and Borealin.
Identifier: GO:0032133
Synonyms: chromosomal passenger complex; CPC complex
Parent terms: is a microtubule associated complex
